# Adrenomedullin receptor complex

Organism: Homo sapiens
Source: Enrichr library Jensen COMPARTMENTS
Set type: proteins located in a subcellular compartment
Resource: http://compartments.jensenlab.org/

Genes (17):
- ADM (adrenomedullin)
- DUSP5 (dual specificity phosphatase 5)
- RAMP3 (receptor activity modifying protein 3)
- CDH5 (cadherin 5)
- ACKR5 (atypical chemokine receptor 5)
- CALCRL (calcitonin receptor like receptor)
- FOXM1 (forkhead box M1)
- RAMP1 (receptor activity modifying protein 1)
- GATA1 (GATA binding protein 1)
- RBP4 (retinol binding protein 4)
- RAMP2 (receptor activity modifying protein 2)
- ETS1 (ETS proto-oncogene 1, transcription factor)
- SLC17A6 (solute carrier family 17 member 6)
- CRCP (CGRP receptor component)
- ADM2 (adrenomedullin 2)
- AQP8 (aquaporin 8)
- SCARF1 (scavenger receptor class F member 1)
